Organism: Mus musculus
Source: Gene Ontology annotations
Aspect: biological process
Evidence codes: IEA electronic annotation; IMP mutant phenotype; ISO sequence orthology; ISS sequence or structural similarity; NAS non-traceable author statement

Genes annotated directly (8):
- Rbbp8 (retinoblastoma binding protein 8, endonuclease): acts upstream of or within, ISO | involved in, NAS PMID:29709199; IEA; ISO
- Samhd1 (SAM domain and HD domain, 1): involved in, ISS; IEA; ISO
- Brca1 (breast cancer 1, early onset): involved in, NAS PMID:29709199
- Bard1 (BRCA1 associated RING domain 1): involved in, NAS PMID:29709199
- Nbn (nibrin): acts upstream of or within, ISO | involved in, NAS PMID:29709199; IEA; ISO
- Exo1 (exonuclease 1): involved in, IEA; ISO
- Rad50 (RAD50 double strand break repair protein): involved in, NAS PMID:29709199; ISO
- Mre11a (MRE11A homolog A, double strand break repair nuclease): involved in, IMP PMID:18854157; NAS PMID:29709199; ISS; IEA; 1 more

Genes annotated directly: acts upstream of or within, ISO (5):
- Atr (ataxia telangiectasia and Rad3 related)
- Atm (ataxia telangiectasia mutated)
- Rnf126 (ring finger protein 126)
- Cdk1 (cyclin dependent kinase 1)
- Dynll1 (dynein light chain LC8-type 1)

Complexes and other annotated entities (1):
- BRCA1-C complex: involved in, NAS PMID:29709199

GO term: DNA strand resection involved in replication fork processing
The 5' to 3' exonucleolytic resection of DNA at the site of a stalled replication fork that contributes to replication fork processing.
Identifier: GO:0110025
Parent terms: is a DNA metabolic process; part of replication fork processing
